Cell type: Granulosa cell, Ovary
Species: Homo sapiens
Database: CellMarker 2.0
Cell Ontology: CL:0000501
Papers: A current perspective on the pathological assessment of FOXL2 in adult-type granulosa cell tumours of the ovary. Histopathology 2013 (PMID 24192202) | Simultaneous gene deletion of gata4 and gata6 leads to early disruption of follicular development and germ cell loss in the murine ovary. Biology of reproduction 2014 (PMID 24899573) | Identification of novel, clinically correlated autoantigens in the monogenic autoimmune syndrome APS1 by proteome-wide PhIP-Seq. eLife 2020 (PMID 32410729)
Tissue: Ovary
Condition: normal

Marker genes (4):
- AMH (anti-Mullerian hormone): experiment (PMID 32410729)
- FOXL2 (forkhead box L2): experiment (PMID 24192202, 24899573)
- INHBA (inhibin subunit beta A): experiment (PMID 32410729)
- SPRR2: experiment (PMID 24899573)
